RpoE iModulon
Escherichia coli K-12 MG1655, iModulonDB, dataset precise1k

Regulator: RpoE
Function: Heat shock response; response to high temperature and/or misfolded membrane/periplasmic proteins
Category: Uncharacterized
Overlap with the known regulon: precision 92%, recall 10%
Method: independent component analysis of an RNA expression compendium
Expression variance explained: 0.18%

Member genes:
- degP (b0161): periplasmic serine endoprotease DegP [Post-translational modification, protein turnover,and chaperones]
- ybfG (b0691): PF10964 domain-containing protein YbfG [Function unknown]
- yeaY (b1806): Slp family lipoprotein YeaY [Cell wall/membrane/envelope biogenesis]
- cutC (b1874): protein CutC [Inorganic ion transport and metabolism]
- yfeK (b2419): protein YfeK [Function unknown]
- yfeS (b2420): conserved protein YfeS [Function unknown]
- yfeY (b2432): DUF1131 domain-containing lipoprotein YfeY [Function unknown]
- rseC (b2570): protein RseC [Signal transduction mechanisms]
- rseB (b2571): anti-sigma factor stabilizing protein RseB [Signal transduction mechanisms]
- rseA (b2572): anti-sigma factor [Signal transduction mechanisms]
- rpoE (b2573): RNA polymerase sigma E factor [Transcription]
- ygiM (b3055): putative signal transduction protein (SH3 domain) [Signal transduction mechanisms]
- yhjJ (b3527): peptidase M16 family protein [Function unknown]
